Organism: Homo sapiens
Source: Enrichr library Cancer Cell Line Encyclopedia
Set type: genes highly expressed in a cancer cell line relative to other lines
Resource: https://portals.broadinstitute.org/ccle/home

Genes (115):
FMO3, CST13P, GREM2, PRKG2, SOCS5, APOBEC3F, FGF5, LOC729420, SMIM43, DCN, RGN, C8orf34, PGM5, NEXN-AS1, MRGPRF, IGFBP5, TBX5, HAS2, PDCD1LG2, SSTR1, SGIP1, CFAP299, KRTAP1-1, SNTN, NTF3,
KRTAP1-5, NR2F1-AS1, TMEM35A, TMEM204, FGF7, PSG5, DSEL, UACA, COX7A1, PDE5A, FAM162B, PTGER2, CASS4, TCF21, COG6, IGIP, PHKA1-AS1, DDIT4L, MBNL1-AS1, ACTG2, KRTAP4-12, SCN9A, HRH4, PDE7B, ADAM33,
FGL2, CNTN3, CPED1, MYOCD, ANKRD35, TNS1, LINC02875, LOC255480, AZGP1P1, FOXL1, TRPA1, HSPB6, DORIP1, ASPN, OSR1, IRAG1, GRPR, PAMR1, ABHD5, PENK, BDKRB1, HSD11B1, SLC25A31, CHRM2, PGM5-AS1,
CNN1, LOC404266, CORIN, CTSK, GALNT15, KIRREL3, LOC100130938, LMOD1, FGF1, TSLP, SYNPO2L, CLEC3B, KRTAP2-2, EVA1B, TRPC6, LOC100505841, CASP3, SPATA9, WFDC1, AOX1, GREM1, CSDC2, PLAC9, CCBE1, KCNJ8,
PLA2G5, TNFSF4, MGARP, LOC100507632, ADGRL4, ARHGAP22, MAGI2-AS3, WFDC6, DOK5, NLRP10, SYNPO2, SGCD, LOC100507165, LRRC17, SCN4B

Gene set: HS895T SKIN
